Organism: Homo sapiens
Source: Rat Genome Database disease ontology annotations
Evidence codes: IEP expression pattern

Genes annotated directly (1):
- COL1A1 (collagen type I alpha 1 chain): IEP PMID:15727634

Disease: Lipodermatosclerosis
Identifier: DOID:9008462
Synonyms: Acute lipodermatosclerosis
Parent terms: is a dermatitis; is a localized scleroderma
